# S1pr5

Organism: Mus musculus
Source: miEAA, miRTarBase mature

microRNAs (5):
mmu-miR-3473c, mmu-miR-466l-3p, mmu-miR-883a-3p, mmu-miR-883a-5p, mmu-miR-883b-3p
